Organism: Arabidopsis thaliana
Source: Gene Ontology annotations
Aspect: cellular component
Evidence codes: IBA biological aspect of ancestor

Genes annotated directly: part of, IBA (4):
AT2G45100, AT4G35540, AT4G39160, MEE65

GO term: transcription factor TFIIIB complex
A transcription factor complex that is involved in regulating transcription from RNA polymerase III (Pol III) promoters. TFIIIB contains the TATA-binding protein (TBP) and two Pol III-specific proteins, B'' and BRF.
Identifier: GO:0000126
Parent terms: is a RNA polymerase III transcription regulator complex
